GO term: cystathionine gamma-lyase activity
Species: Arabidopsis thaliana
Database: Gene Ontology annotations
Description: Catalysis of the reaction: L-cystathionine + H2O = 2-oxobutanoate + L-cysteine + NH4+.
Identifier: GO:0004123
Parent terms: is a carbon-sulfur lyase activity
Aspect: molecular function
Evidence codes: IEA electronic annotation

Genes annotated directly (1):
- DES1 (L-cysteine desulfhydrase 1): enables, IEA
